Organism: Homo sapiens
Source: Harmonizome dataset Pathway Commons Protein-Protein Interactions
Set type: interacting protein
Association: protein-protein associations from low-throughput or high-throughput protein-protein interaction data
Measurement: association by data aggregation

Genes (26):
- ACTG1 (actin gamma 1)
- CDC42EP2 (CDC42 effector protein 2)
- CDC42EP3 (CDC42 effector protein 3)
- CFTR (CF transmembrane conductance regulator)
- EIF5A (eukaryotic translation initiation factor 5A)
- EXOC4 (exocyst complex component 4)
- EXOC7 (exocyst complex component 7)
- HNRNPA1 (heterogeneous nuclear ribonucleoprotein A1)
- KDM1A (lysine demethylase 1A)
- NSD3 (nuclear receptor binding SET domain protein 3)
- S100A4 (S100 calcium binding protein A4)
- SAP18 (Sin3A associated protein 18)
- SEPTIN1 (septin 1)
- SEPTIN12 (septin 12)
- SEPTIN2 (septin 2)
- SEPTIN4 (septin 4)
- SEPTIN5 (septin 5)
- SEPTIN7 (septin 7)
- SEPTIN9 (septin 9)
- SH3KBP1 (SH3 domain containing kinase binding protein 1)
- SNAP25 (synaptosome associated protein 25)
- SOCS7 (suppressor of cytokine signaling 7)
- SUMO1 (small ubiquitin like modifier 1)
- TK1 (thymidine kinase 1)
- TUBG1 (tubulin gamma 1)
- UBC (ubiquitin C)

Set: SEPT6
septin 6. This gene is a member of the septin family of GTPases. Members of this family are required for cytokinesis. One version of pediatric acute myeloid leukemia is the result of a reciprocal translocation between chromosomes 11 and X, with the breakpoint associated with the genes encoding the mixed-lineage leukemia and septin 2 proteins. This gene encodes four transcript variants encoding three distinct isoforms. An additional transcript variant has been identified, but its biological validity has not been determined. [provided by RefSeq, Jul 2008] (NCBI Entrez Gene Database, 23157)
Link: http://www.ncbi.nlm.nih.gov/gene/23157
